Organism: Homo sapiens
Source: Probes & Drugs

Targets (4):
- KDR (kinase insert domain receptor): cellular pActivity 5.24
- KIT (KIT proto-oncogene, receptor tyrosine kinase): cellular pActivity 5.4
- PDGFRA (platelet derived growth factor receptor alpha): cellular pActivity 7.72
- PDGFRB (platelet derived growth factor receptor beta): cellular pActivity 6.64

Compound: PD134475
